Abnormal Alveolar Process Morphology MP:0004189
Mus musculus, Enrichr library MGI Mammalian Phenotype Level 4 2024

Set type: genes associated with a phenotype
Resource: http://www.informatics.jax.org/

Genes (10):
Dspp Ednra Inhba Ctsk Tnn Postn Smpd3 Wnt10a Dmp1 Alpl
